Disease: rheumatic fever
Species: Mus musculus
Database: Alliance of Genome Resources disease annotations
Description: A connective tissue disease that develops from an antecedent Group A Streptococcal pharyngeal infection and has symptom carditis, has symptom polyarthritis, has symptom chorea, has symptom erythema marginatum, has symptom subcutaneous nodules, has symptom arthralgia, has symptom prolonged PR interval, and/or has symptom fever.
Identifier: DOID:1586
Synonyms: Acute Articular Rheumatism; Acute Articular Rheumatisms; Acute Rheumatic Arthritides; Acute Rheumatic Arthritis; Acute Rheumatic Fever; Acute Rheumatic Fevers
Parent terms: is a rheumatic disease; is a arthritis; is a Streptococcal Infections
Child terms with annotated genes: rheumatic heart disease (31)
Evidence codes: IEA electronic annotation

Associated genes (6):
- Gc (vitamin D binding protein): implicated via orthology, IEA based on GC (Hsa)
- H2-Aa (histocompatibility 2, class II antigen A, alpha): implicated via orthology, IEA based on HLA-DQA1 (Hsa)
- H2-Ab1 (histocompatibility 2, class II antigen A, beta 1): implicated via orthology, IEA based on HLA-DQB1 (Hsa)
- H2-Eb1 (histocompatibility 2, class II antigen E beta): implicated via orthology, IEA based on HLA-DRB1 (Hsa)
- H2-Eb2 (histocompatibility 2, class II antigen E beta2): implicated via orthology, IEA based on HLA-DRB1 (Hsa)
- Icam1 (intercellular adhesion molecule 1): marker via orthology, IEA based on ICAM1 (Hsa)

Further genes annotated to more specific terms (26):
- Acta2 (actin alpha 2, smooth muscle, aorta)
- Bax (BCL2-associated X protein)
- Cd209a (CD209a antigen)
- Cd209b (CD209b antigen)
- Cd209c (CD209c antigen)
- Cd209d (CD209d antigen)
- Cd209e (CD209e antigen)
- Cd36 (CD36 molecule)
- Col1a1 (collagen, type I, alpha 1)
- Col3a1 (collagen, type III, alpha 1)
- Gapdh (glyceraldehyde-3-phosphate dehydrogenase)
- Gapdhrt (glyceraldehyde-3-phosphate dehydrogenase, retrotransposed)
- Gapdhrt2 (glyceraldehyde-3-phosphate dehydrogenase, retrotransposed 2)
- Gsn (gelsolin)
- Igf1 (insulin-like growth factor 1)
- Il10 (interleukin 10)
- Inhba (inhibin beta-A)
- Lef1 (lymphoid enhancer binding factor 1)
- Mmp9 (matrix metallopeptidase 9)
- Sele (selectin, endothelial cell)
- Snai1 (snail family zinc finger 1)
- Socs1 (suppressor of cytokine signaling 1)
- Twist1 (twist basic helix-loop-helix transcription factor 1)
- Vcam1 (vascular cell adhesion molecule 1)
- Zeb1 (zinc finger E-box binding homeobox 1)
- Zeb2 (zinc finger E-box binding homeobox 2)
